Set: Mesangial sclerosis diffuse
Species: Homo sapiens
Database: Enrichr library Rare Diseases GeneRIF ARCHS4 Predictions
Set type: genes associated with a disease
Resource: https://www.ncbi.nlm.nih.gov/gene/about-generif

Genes (200):
ABCD1, ABTB2, ACOD1, ACTN1, ADAM9, ADAMTS2, ADGRA2, ADM, AGRN, AKT1S1, ANO7L1, ARHGAP31, ARHGEF10L, ARHGEF11, ARHGEF17, BCAR1, BCAR3, BCL3, BMP1, C1R, CAPNS1, CAVIN1, CCDC80, CD151, CD248,
CD40, CDC42BPB, CDC42EP1, CDKN1A, CEMIP, CHPF, CHPF2, CKAP4, CLCF1, CLIC4, CNOT12, COL12A1, COL16A1, COL1A1, COL5A1, COL6A1, COL6A2, CREB3L1, CRIM1, CYB5R3, CYTH3, DDR2, DHX58, DRAM1, EFEMP2,
EHD1, EHD2, EMILIN1, EVC, EXT1, FBLN2, FBLN5, FBN1, FFAR3, FKBP10, FKBP9, FLNA, FN1, FNDC3B, FSTL1, GAA, GAS6, GNG12, GPC1, GRAMD1A, GRINA, H6PD, HDLBP, HEG1, HELZ2,
ICAM1, IER3, IGFBP4, IL10, IL15RA, IL1RN, IL27, INF2, ITGB1, ITGB5, KANK2, KIF1C, KIFC3, KIRREL1, LAMA4, LAMB1, LAMC1, LAMP1, LASP1, LMNA, LOXL1, LOXL2, LRP1, LRP5, LSS,
LTBP2, LZTS2, MAMLD1, MAPKAPK2, METRNL, MGAT4B, MICALL1, MMP14, MMP19, MMP2, MRC2, MSC, MVP, MXRA8, MYH9, MYO1C, MYOF, NAGLU, NDST1, NECTIN2, NEURL3, NFKB2, NIBAN2, NID1, NIPAL4,
NUCB1, OAF, OASL, OGFR, OSMR, PALM2AKAP2, PARVA, PCOLCE, PDCD1LG2, PDGFRB, PFKFB3, PLOD1, PLOD3, PLXNB2, PML, PPARD, PTK7, PTPN1, PVR, PXDC1, PXDN, RAB11FIP5, RASL11A, RCN3, RHBDF1,
RHOC, RNF19B, RRAS, RRBP1, SAMD4A, SBNO2, SCARF2, SDF4, SEC61A1, SERPINH1, SHC1, SLAMF7, SLC12A4, SLC39A13, SLC39A7, SLC4A2, SMTN, SNX33, SNX9, SOCS1, SOCS3, SOD2, SORBS3, SPATA20, SPHK1,
SPSB1, SRC, SURF4, SYDE1, TAOK2, THBS1, TICAM1, TIMP2, TJP2, TMEM63B, TNF, TNIP1, TNIP3, TNS2, TNS3, TPM4, TRAF1, TRAM2, TRIP10, TSPAN4, UBE2Z, VASN, VEGFC, VIM, ZC3H12A
